Organism: Homo sapiens
Source: miEAA, HMDD precursor

microRNAs (51):
hsa-let-7a-5p, hsa-mir-197, hsa-mir-424, hsa-mir-1-1, hsa-mir-134, hsa-mir-320a, hsa-mir-15a, hsa-mir-149, hsa-mir-200b, hsa-mir-132, hsa-mir-133a-1, hsa-mir-199a-1, hsa-mir-150, hsa-mir-126, hsa-mir-23a, hsa-mir-146b, hsa-let-7f-5p, hsa-mir-204, hsa-mir-499a, hsa-let-7c, hsa-mir-6724-1, hsa-mir-122, hsa-mir-133b, hsa-mir-30a, hsa-mir-34c,
hsa-mir-139, hsa-mir-7-2, hsa-mir-570, hsa-mir-20a, hsa-mir-28, hsa-mir-627, hsa-mir-7-1, hsa-mir-21, hsa-mir-195, hsa-mir-451a, hsa-let-7d, hsa-mir-133a-2, hsa-mir-206, hsa-mir-196a-2, hsa-mir-98, hsa-mir-34a, hsa-mir-210, hsa-mir-155, hsa-mir-328, hsa-mir-193a, hsa-mir-146a, hsa-mir-7-3, hsa-mir-203a, hsa-mir-1-2, hsa-mir-485,
hsa-mir-100

microRNA set: Chronic Obstructive Pulmonary Disease
